CCDC120 (Homo sapiens): relations recorded in curated interaction databases

CCDC120 interacts with ACE2 (BioGRID) [PMID 37499664]; ACTR10 (IntAct/BioGRID) [PMID 28514442]; AIP (IntAct/BioGRID) [PMID 28514442, 33961781]; AIRIM (IntAct/BioGRID) [PMID 32296183]; AKAP8L (IntAct/BioGRID) [PMID 32296183]; AMD1 (IntAct/BioGRID) [PMID 28514442, 33961781]; ARID5A (IntAct/BioGRID) [PMID 32296183]; ARMC8 (IntAct/BioGRID) [PMID 28514442, 33961781]; ATG7 (BioGRID) [PMID 33961781]; ATP23 (IntAct/BioGRID) [PMID 32296183]; BCAS2 (IntAct/BioGRID) [PMID 32296183]; BCAT1 (IntAct/BioGRID) [PMID 28514442, 33961781]; BLZF1 (IntAct/BioGRID) [PMID 32296183]; BRCA1 (BioGRID) [PMID 25184681]; CADPS (BioGRID) [PMID 32296183]; CALCOCO2 (IntAct/BioGRID) [PMID 32296183]; CARD9 (IntAct) [PMID 32296183]; CCDC102B (IntAct/BioGRID) [PMID 25416956, 29892012, 32296183]; CCDC13 (IntAct/BioGRID) [PMID 32296183]; CCDC136 (BioGRID) [PMID 32296183]; CCDC57 (IntAct/BioGRID) [PMID 25416956, 32296183]; CCDC85B (IntAct/BioGRID/HPRD) [PMID 16189514]; CDH1 (BioGRID) [PMID 25468996]; CDK9 (BioGRID) [PMID 27684187]; CDR2 (IntAct/BioGRID) [PMID 32296183].
CCDC120 interacts with CEP164 (IntAct) [PMID 28422092]; CEP170 (IntAct/BioGRID) [PMID 28422092, 28514442, 33961781]; CEP170P1 (IntAct/BioGRID) [PMID 10688190, 16189514, 19447967, 21516116, 25416956, 29892012]; CEP55 (IntAct/BioGRID) [PMID 32296183]; CIT (BioGRID) [PMID 31586073]; CKS1B (IntAct/BioGRID) [PMID 32296183]; CNFN (IntAct/BioGRID) [PMID 32296183]; COG6 (IntAct/BioGRID) [PMID 32296183]; CRTAP (IntAct/BioGRID) [PMID 28514442, 33961781]; CTBP2 (IntAct/BioGRID) [PMID 32296183]; CTNNB1 (BioGRID) [PMID 27684187]; CTU2 (IntAct/BioGRID) [PMID 28514442, 33961781]; CUL4B (BioGRID) [PMID 30945288]; CYSRT1 (IntAct/BioGRID) [PMID 32296183]; CYTH1 (IntAct/BioGRID) [PMID 28514442, 32296183, 33961781]; CYTH2 (IntAct/BioGRID/HPRD) [PMID 16189514, 25416956, 28514442, 29892012, 32296183, 33961781]; CYTH3 (IntAct/BioGRID) [PMID 25416956, 28514442, 32296183, 33961781]; CYTH4 (IntAct/BioGRID) [PMID 32296183, 33961781]; DAZAP2 (IntAct/BioGRID/HPRD) [PMID 16189514]; DCTN5 (IntAct/BioGRID) [PMID 28514442, 33961781]; DCTN6 (IntAct/BioGRID) [PMID 28514442, 33961781]; DTX2 (BioGRID) [PMID 35198878]; EFHC2 (IntAct/BioGRID) [PMID 25416956, 29892012, 32296183]; EIF3F (IntAct/BioGRID) [PMID 32296183]; FCHSD2 (IntAct/BioGRID) [PMID 32296183].
CCDC120 interacts with FGFR2 (IntAct/BioGRID) [PMID 28514442, 33961781]; FGFR3 (IntAct) [PMID 32814053]; FOS (IntAct/BioGRID) [PMID 32296183]; FOSL1 (IntAct/BioGRID) [PMID 32296183]; FSD2 (IntAct/BioGRID) [PMID 32296183]; GAS2L2 (IntAct) [PMID 32296183]; GFAP (IntAct) [PMID 32814053]; GID4 (IntAct/BioGRID) [PMID 28514442, 33961781]; GID8 (IntAct/BioGRID) [PMID 28514442]; GOLGA2 (IntAct/BioGRID) [PMID 32296183]; GOLGA6L9 (IntAct/BioGRID) [PMID 32296183]; GPRASP3 (IntAct/BioGRID) [PMID 32296183]; H1-1 (BioGRID) [PMID 33961781]; HAUS1 (BioGRID) [PMID 33961781]; HAUS4 (IntAct/BioGRID) [PMID 28514442, 33961781]; HNRNPH1 (IntAct/BioGRID) [PMID 32296183]; HOMER3 (IntAct/BioGRID) [PMID 32296183]; HOXA1 (IntAct/BioGRID) [PMID 32296183]; HRAS (IntAct) [PMID 32814053]; HSF2BP (IntAct/BioGRID) [PMID 32296183]; HTT (IntAct) [PMID 32814053]; IFT88 (IntAct/BioGRID) [PMID 32296183]; IHO1 (IntAct/BioGRID) [PMID 32296183]; INA (IntAct/BioGRID) [PMID 28514442, 33961781]; INTS11 (IntAct/BioGRID) [PMID 32296183].
CCDC120 interacts with KASH5 (IntAct/BioGRID) [PMID 32296183]; KLHL8 (IntAct/BioGRID) [PMID 28514442, 33961781]; KRT15 (IntAct/BioGRID/HPRD) [PMID 16189514, 29892012]; KRT31 (IntAct/BioGRID) [PMID 25416956, 29892012, 32296183]; KRT34 (IntAct/BioGRID) [PMID 32296183]; KRT35 (IntAct/BioGRID) [PMID 32296183]; KRT38 (IntAct/BioGRID) [PMID 32296183]; KRT40 (IntAct/BioGRID) [PMID 25416956, 29892012]; KRTAP13-3 (IntAct/BioGRID) [PMID 32296183]; KRTAP19-1 (IntAct/BioGRID) [PMID 32296183]; KRTAP6-1 (IntAct/BioGRID) [PMID 32296183]; KRTAP6-2 (IntAct/BioGRID) [PMID 32296183]; KRTAP6-3 (BioGRID) [PMID 32296183]; LMNA (BioGRID) [PMID 24623722]; LMNB2 (IntAct/BioGRID) [PMID 32296183]; LMO4 (IntAct/BioGRID) [PMID 32296183]; LZTS1 (IntAct/BioGRID) [PMID 32296183]; MAEA (IntAct/BioGRID) [PMID 28514442, 33961781]; MAGED1 (IntAct/BioGRID) [PMID 32296183]; MAPK9 (IntAct/BioGRID) [PMID 28514442, 33961781]; MDFI (IntAct/BioGRID/HPRD) [PMID 10688190, 16189514, 19447967, 29892012]; MED11 (IntAct/BioGRID) [PMID 32296183]; MEIS1 (IntAct/BioGRID) [PMID 28514442, 33961781]; MEIS2 (IntAct/BioGRID) [PMID 28514442, 33961781]; METTL27 (IntAct/BioGRID) [PMID 32296183].
CCDC120 interacts with MID2 (IntAct/BioGRID) [PMID 25416956, 29892012, 32296183]; MIIP (IntAct/BioGRID) [PMID 32296183]; MIPOL1 (IntAct/BioGRID) [PMID 32296183]; MKLN1 (IntAct/BioGRID) [PMID 28514442, 33961781]; MKRN3 (IntAct/BioGRID) [PMID 32296183]; MOCS1 (IntAct/BioGRID) [PMID 28514442, 33961781]; MORN2 (IntAct/BioGRID) [PMID 28514442, 33961781]; MRPL38 (IntAct/BioGRID) [PMID 32296183]; MTFR1 (IntAct/BioGRID) [PMID 28514442]; MTUS2 (IntAct/BioGRID) [PMID 32296183]; MYOG (IntAct/BioGRID) [PMID 32296183]; NAGK (BioGRID) [PMID 33961781]; NCK2 (IntAct/BioGRID) [PMID 32296183]; NDUFS1 (IntAct/BioGRID) [PMID 28514442]; NEFM (IntAct/BioGRID) [PMID 28514442, 33961781]; NEK6 (IntAct/BioGRID) [PMID 32296183]; NIN (IntAct) [PMID 28422092]; NOTO (IntAct/BioGRID) [PMID 32296183]; NXF1 (IntAct/BioGRID) [PMID 32296183]; ODF2 (IntAct) [PMID 28422092]; P3H1 (BioGRID) [PMID 33961781]; PATZ1 (IntAct) [PMID 32296183]; PBX1 (IntAct/BioGRID) [PMID 28514442, 33961781]; PBX2 (IntAct/BioGRID) [PMID 28514442, 33961781]; PBX3 (IntAct/BioGRID) [PMID 28514442, 33961781].
CCDC120 interacts with PECAM1 (IntAct) [PMID 32814053]; PKNOX1 (IntAct/BioGRID) [PMID 28514442, 33961781]; PKNOX2 (IntAct/BioGRID) [PMID 28514442, 33961781]; PKP2 (IntAct/BioGRID) [PMID 32296183]; PLA2G10 (IntAct/BioGRID) [PMID 32296183]; PLAGL2 (IntAct/BioGRID) [PMID 32296183]; PLCG1 (IntAct/BioGRID) [PMID 28514442, 33961781]; PLEKHG4 (IntAct/BioGRID) [PMID 32296183]; POU2AF1 (IntAct/BioGRID) [PMID 32296183]; PPFIA1 (IntAct/BioGRID) [PMID 28514442]; PPP4R3A (IntAct/BioGRID) [PMID 28514442, 33961781]; PRDM6 (IntAct/BioGRID) [PMID 32296183]; PRPH (IntAct) [PMID 32814053]; PRPS2 (BioGRID) [PMID 33961781]; RAB5A (IntAct) [PMID 32814053]; RABEP1 (IntAct/BioGRID) [PMID 32296183]; RANBP10 (IntAct/BioGRID) [PMID 28514442, 33961781]; RANBP9 (BioGRID) [PMID 33961781]; RBPMS (IntAct/BioGRID) [PMID 32296183]; RCBTB2 (IntAct/BioGRID) [PMID 28514442]; RERE (IntAct/BioGRID) [PMID 32296183]; RINT1 (IntAct/BioGRID) [PMID 32296183]; RMND5A (IntAct/BioGRID) [PMID 28514442, 33961781]; RNF138 (IntAct/BioGRID) [PMID 28514442]; RUSC1 (IntAct/BioGRID) [PMID 32296183].
CCDC120 interacts with SDCCAG8 (IntAct/BioGRID) [PMID 28514442, 33961781]; SFI1 (BioGRID) [PMID 25416956]; SMARCB1 (IntAct/BioGRID) [PMID 27229929]; SORBS3 (IntAct/BioGRID) [PMID 32296183]; SPAG8 (IntAct/BioGRID) [PMID 32296183]; STX11 (IntAct/BioGRID) [PMID 32296183]; STXBP4 (IntAct/BioGRID) [PMID 28514442, 33961781]; TFIP11 (IntAct/BioGRID) [PMID 32296183]; TLE5 (IntAct/BioGRID) [PMID 32296183]; TNIP2 (BioGRID) [PMID 27609421]; TP53BP1 (IntAct/BioGRID) [PMID 32296183]; TRAF1 (IntAct/BioGRID) [PMID 25416956, 29892012, 32296183]; TRIM42 (IntAct/BioGRID) [PMID 32296183]; TRIM55 (IntAct/BioGRID) [PMID 31391242]; TRIM63 (IntAct/BioGRID) [PMID 31391242]; TRIP6 (IntAct/BioGRID) [PMID 32296183]; TSC1 (IntAct/BioGRID) [PMID 32296183]; TSGA10IP (IntAct/BioGRID) [PMID 32296183]; UBE2M (BioGRID) [PMID 33961781]; USHBP1 (IntAct/BioGRID/HPRD) [PMID 16189514, 25416956]; VIM (IntAct) [PMID 32814053]; WDR26 (IntAct/BioGRID) [PMID 28514442, 33961781]; YAP1 (BioGRID) [PMID 27684187]; ZDHHC17 (IntAct/BioGRID) [PMID 24705354]; ZIM2 (IntAct/BioGRID) [PMID 32296183].
CCDC120 interacts with ZMAT5 (IntAct/BioGRID) [PMID 32296183]; ZMYND19 (IntAct/BioGRID) [PMID 28514442, 33961781]; ZNF417 (IntAct) [PMID 32296183]; ZNF648 (IntAct/BioGRID) [PMID 32296183]; ZRANB1 (IntAct/BioGRID) [PMID 32296183].